Organism: Danio rerio
Source: Gene Ontology annotations
Aspect: biological process
Evidence codes: IBA biological aspect of ancestor; ISS sequence or structural similarity

Genes annotated directly (3):
- mtfp1 (mitochondrial fission process 1): involved in, ISS
- oma1 (OMA1 zinc metallopeptidase): involved in, ISS
- vat1 (vesicle amine transport 1): involved in, IBA

GO term: negative regulation of mitochondrial fusion
Any process that decreases the frequency, rate or extent of merging of two or more mitochondria within a cell to form a single compartment.
Identifier: GO:0010637
Parent terms: is a regulation of mitochondrial fusion; is a negative regulation of organelle organization; is a negative regulation of developmental process
Regulates: negatively regulates mitochondrial fusion
